Set: Natural Killer Cell Activation through C-Type Lectin-like Receptors
Species: Homo sapiens
Database: Enrichr library Elsevier Pathway Collection
Set type: genes taking part in a curated pathway
Resource: http://www.transgene.ru/disease-pathways/

Genes (35):
- AKT1 (AKT serine/threonine kinase 1)
- ATP2C1 (ATPase secretory pathway Ca2+ transporting 1)
- CASP3 (caspase 3)
- CSF2 (colony stimulating factor 2)
- FAS (Fas cell surface death receptor)
- FASLG (Fas ligand)
- FOS (Fos proto-oncogene, AP-1 transcription factor subunit)
- GRB2 (growth factor receptor bound protein 2)
- HCST (hematopoietic cell signal transducer)
- IFNG (interferon gamma)
- IL2 (interleukin 2)
- ITPR1 (inositol 1,4,5-trisphosphate receptor type 1)
- JUN (Jun proto-oncogene, AP-1 transcription factor subunit)
- KLRK1 (killer cell lectin like receptor K1)
- LCK (LCK proto-oncogene, Src family tyrosine kinase)
- LCP2 (lymphocyte cytosolic protein 2)
- MAP2K1 (mitogen-activated protein kinase kinase 1)
- MAP2K2 (mitogen-activated protein kinase kinase 2)
- MAPK1 (mitogen-activated protein kinase 1)
- MAPK3 (mitogen-activated protein kinase 3)
- MICA (MHC class I polypeptide-related sequence A)
- MICB (MHC class I polypeptide-related sequence B)
- NFATC2 (nuclear factor of activated T cells 2)
- PAK1 (p21 (RAC1) activated kinase 1)
- PDPK1 (3-phosphoinositide dependent protein kinase 1)
- PLCG2 (phospholipase C gamma 2)
- PRF1 (perforin 1)
- PRKCQ (protein kinase C theta)
- RAC1 (Rac family small GTPase 1)
- RAF1 (Raf-1 proto-oncogene, serine/threonine kinase)
- SOS1 (SOS Ras/Rac guanine nucleotide exchange factor 1)
- STIM1 (stromal interaction molecule 1)
- TNF (tumor necrosis factor)
- ULBP1 (UL16 binding protein 1)
- VAV1 (vav guanine nucleotide exchange factor 1)
